# reactive oxygen species metabolic process

Organism: Xenopus laevis
Source: Gene Ontology annotations
Aspect: biological process
Evidence codes: IEA electronic annotation

The chemical reactions and pathways involving a reactive oxygen species, any molecules or ions formed by the incomplete one-electron reduction of oxygen. They contribute to the microbicidal activity of phagocytes, regulation of signal transduction and gene expression, and the oxidative damage to biopolymers.

Genes annotated directly (2):
- ncf1.L (neutrophil cytosolic factor 1 L homeolog): acts upstream of or within, IEA
- prex1.L (phosphatidylinositol-3,4,5-trisphosphate-dependent Rac exchange factor 1 L homeolog): acts upstream of or within, IEA

Further genes annotated to more specific terms (11):
- cat.2.L (catalase, gene 2 L homeolog)
- cat.2.S (catalase, gene 2 S homeolog)
- cat.3.L (catalase, gene 3 L homeolog)
- cat.3.S (catalase, gene 3 S homeolog)
- cat.L (catalase, gene 1 L homeolog)
- ccs.L (copper chaperone for superoxide dismutase L homeolog)
- sod1.L (superoxide dismutase 1 L homeolog)
- sod1.S (superoxide dismutase 1 S homeolog)
- sod2.L (superoxide dismutase 2 L homeolog)
- sod2.S (superoxide dismutase 2 S homeolog)
- sod3.S (superoxide dismutase 3 S homeolog)

Identifier: GO:0072593
Synonyms: reactive oxygen species metabolism; ROS metabolic process
Parent terms: is a metabolic process
Child terms with annotated genes: superoxide metabolic process (6); hydrogen peroxide metabolic process (5)
